Odontohypophosphatasia
Rattus norvegicus, Rat Genome Database disease ontology annotations

Identifier: DOID:9001292
Parent terms: is a hypophosphatasia; is a Tooth Demineralization
Evidence codes: ISO sequence orthology

Genes annotated directly (1):
- Alpl (alkaline phosphatase, biomineralization associated): ISO from ClinVar PMID:10094560
